thromboangiitis obliterans
Danio rerio, Alliance of Genome Resources disease annotations

A non-atherosclerotic, inflammatory thrombotic disease that commonly involves small and medium-sized arteries or veins in the extremities. It is characterized by occlusive THROMBOSIS and FIBROSIS in the vascular wall leading to digital and limb ISCHEMIA and ulcerations. Thromboangiitis obliterans is highly associated with tobacco smoking.

Identifier: DOID:12918
Synonyms: Buerger's disease; Buerger disease; presenile gangrene; thromboangitis obliterans
Parent terms: is a peripheral vascular disease; is a vasculitis; is a Arterial Occlusive Diseases
Evidence codes: IEA electronic annotation

Associated genes (18):
- mhc2dcb (major histocompatibility complex class II DCB gene): implicated via orthology, IEA based on HLA-DRB1 (Hsa)
- mhc1zba (major histocompatibility complex class I ZBA): implicated via orthology, IEA based on HLA-A (Hsa)
- mhc1zfa (major histocompatibility complex class I ZFA): implicated via orthology, IEA based on HLA-A (Hsa)
- elna (elastin a): marker via orthology, IEA based on ELN (Hsa)
- mhc1uma (major histocompatibility complex class I UMA): implicated via orthology, IEA based on HLA-A (Hsa)
- mhc1zja (major histocompatibility complex class I ZJA): implicated via orthology, IEA based on HLA-A (Hsa)
- mhc1zea (major histocompatibility complex class I ZEA): implicated via orthology, IEA based on HLA-A (Hsa)
- mhc1zda (major histocompatibility complex class I ZDA): implicated via orthology, IEA based on HLA-A (Hsa)
- mhc1uba (major histocompatibility complex class I UBA): implicated via orthology, IEA based on HLA-A (Hsa)
- vcam1b (vascular cell adhesion molecule 1b): marker via orthology, IEA based on VCAM1 (Hsa), Vcam1 (Rno)
- mhc2dab (major histocompatibility complex class II DAB gene): implicated via orthology, IEA based on HLA-DRB1 (Hsa)
- mhc1zca (major histocompatibility complex class I ZCA): implicated via orthology, IEA based on HLA-A (Hsa)
- ucn1 (urocortin 1): implicated via orthology, IEA based on Ucn (Rno)
- elnb (elastin b): marker via orthology, IEA based on ELN (Hsa)
- mhc2dbb (major histocompatibility complex class II DBB gene): implicated via orthology, IEA based on HLA-DRB1 (Hsa)
- vcam1a (vascular cell adhesion molecule 1a): marker via orthology, IEA based on VCAM1 (Hsa)
- mhc2d8.45b1 (major histocompatibility complex class II d8.45b1): implicated via orthology, IEA based on HLA-DRB1 (Hsa)
- mhc2dgb (major histocompatibility complex class II DGB gene): implicated via orthology, IEA based on HLA-DRB1 (Hsa)
